# synaptic vesicle exocytosis

Organism: Homo sapiens
Source: Gene Ontology annotations
Aspect: biological process
Evidence codes: IBA biological aspect of ancestor; IDA direct assay; IEA electronic annotation; ISS sequence or structural similarity; NAS non-traceable author statement; TAS traceable author statement

Fusion of intracellular membrane-bounded vesicles with the pre-synaptic membrane of the neuronal cell resulting in release of neurotransmitter into the synaptic cleft.

Genes annotated directly (16):
- VAMP2 (vesicle associated membrane protein 2): involved in, TAS PMID:15217342; ISS
- CPLX2 (complexin 2): involved in, IBA; IEA
- CPLX4 (complexin 4): involved in, IBA
- RIMS1 (regulating synaptic membrane exocytosis 1): involved in, TAS PMID:11438518
- PCLO (piccolo presynaptic cytomatrix protein): involved in, NAS PMID:10508862
- CDK5 (cyclin dependent kinase 5): involved in, TAS PMID:21473899
- SNAP25 (synaptosome associated protein 25): involved in, TAS PMID:15217342; IEA
- RAB3A (RAB3A, member RAS oncogene family): involved in, ISS (occurs in hippocampal neuron); IBA
- SNCA (synuclein alpha): involved in, IDA PMID:28288128
- DNAJC5 (DnaJ heat shock protein family (Hsp40) member C5): involved in, TAS PMID:10099709
- OTOF (otoferlin): involved in, ISS
- CPLX3 (complexin 3): involved in, IBA; IEA
- SNAPIN (SNAP associated protein): acts upstream of or within, IDA PMID:10195194 | involved in, IBA
- PIP5K1C (phosphatidylinositol-4-phosphate 5-kinase type 1 gamma): involved in, TAS PMID:19889969
- CPLX1 (complexin 1): involved in, IBA; IEA
- STX1A (syntaxin 1A): involved in, IDA PMID:26635000; IEA

Genes annotated directly: involved in, IEA (6):
- CADPS2 (calcium dependent secretion activator 2)
- PPFIA3 (PPFI scaffold protein A3)
- DOC2A (double C2 domain alpha)
- UNC13C (unc-13 homolog C)
- CADPS (calcium dependent secretion activator)
- STX1B (syntaxin 1B)

Shown not to apply (1):
- SYT10 (synaptotagmin 10): involved in, ISS

Further genes annotated to more specific terms (31):
STXBP1, STX19, RPH3AL, SYT9, STX11, SYT7, STXBP2, SNAP23, SYT13, SNAP29, SYT5, STX2, DOC2B, SYT4, UNC13B, RPH3A, EFR3A, SYT2, SYT12, SYT1, PRRT2, SNAP47, RIMS3, SV2A, SYNJ1,
SYT8, STXBP3, RIMS2, SYT11, NAPA, UNC13A

Identifier: GO:0016079
Parent terms: is a regulated exocytosis; is a establishment of localization in cell; is a vesicle-mediated transport in synapse; is a signal release from synapse; part of neurotransmitter secretion; part of synaptic vesicle cycle
Child terms with annotated genes: synaptic vesicle priming (17); synaptic vesicle fusion to presynaptic active zone membrane (11); calcium ion-regulated exocytosis of neurotransmitter (9); spontaneous exocytosis of neurotransmitter (1); calcium-dependent activation of synaptic vesicle fusion (14)
